Structure: URYDL
Species: Caenorhabditis elegans
Database: WormBase anatomy annotations
Description: Neuron, presynaptic in ring, ending in head
Identifier: WBbt:0004924
Parent terms: is a URY; is a head neuron; part of anterior ganglion (post)

Genes expressed here (15):
- dkf-2 (Serine/threonine-protein kinase dkf-2): WBPaper00035080
- eat-4 (Major facilitator superfamily (MFS) profile domain-containing protein;putative vesicular glutamate transporter eat-4): WBPaper00044482; WBPaper00060815 | enriched, WBPaper00065841
- exc-7 (RRM domain-containing protein): WBPaper00058767
- glr-1 (Glutamate receptor 1): WBPaper00004567; WBPaper00002308; WBPaper00002309; 1 more | enriched, WBPaper00065841
- glr-4 (GLutamate Receptor family (AMPA)): WBPaper00004567; WBPaper00060815 | enriched, WBPaper00065841
- glr-5 (GLutamate Receptor family (AMPA)): WBPaper00004567 | enriched, WBPaper00065841
- lgc-53 (Neur_chan_memb domain-containing protein): WBPaper00050525
- lin-41 (Protein lin-41): WBPaper00061922
- pdfr-1 (Calcitonin receptor-like protein 1): WBPaper00041718 | enriched, WBPaper00065841
- ser-1 (G-protein coupled receptors family 1 profile domain-containing protein): WBPaper00029300
- tax-2 (Cyclic nucleotide-binding domain-containing protein): uncertain, WBPaper00060815
- tol-1 (TIR domain-containing protein): WBPaper00004692; WBPaper00048436; WBPaper00060815 | enriched, WBPaper00065841
- unc-47 (Vesicular GABA transporter): uncertain, WBPaper00050266
- unc-86 (Transcription factor unc-86): WBPaper00001357; WBPaper00060123; WBPaper00060815 | enriched, WBPaper00065841
- vab-3 (Paired box protein 6 homolog): WBPaper00044482 | enriched, WBPaper00065841

Genes expressed here: WBPaper00060123 (16):
ceh-100, ceh-18, ceh-21, ceh-30, ceh-38, ceh-39, ceh-41, ceh-44, ceh-48, ceh-58, ceh-63, ceh-74, ceh-82, ceh-88, ceh-89, nsy-7

Genes expressed here: WBPaper00060123 | enriched, WBPaper00065841 (4):
zfh-2, pros-1, lim-7, ceh-32

Genes expressed here: WBPaper00060815 (7):
- flp-8 (FMRF-Like Peptide)
- pdf-1 (Pigment dispersing factor homolog pdf-1)
- acc-2 (Acetylcholine-gated chloride channel subunit acc-2)
- dop-3 (Dopamine receptor 3)
- srh-15 (Serpentine Receptor, class H)
- ocr-2 (Ion transport domain-containing protein)
- acr-5 (Acetylcholine receptor subunit alpha-type acr-5)

Genes expressed here: enriched, WBPaper00065841 (188):
C33B4.4, unc-31, C37A5.11, C54E4.12, marc-4, F34D10.4, F40A3.7, T03G11.10, T25F10.3, C45G9.14, W09G12.9, R02E12.12, snet-1, gar-2, C05E11.6, C50F4.9, F22F7.8, F46G11.4, kcnl-4, srsx-7, T08G11.3, zig-10, flp-5, ptp-3, K09E2.2,
F54F11.1, sulp-1, oac-50, M01H9.10, dgk-5, Y51H7BR.8, T19D7.5, cutl-10, C45G9.11, twk-17, twk-13, nep-11, nlp-66, C17F4.8, C01G5.25, cpin-1, rrf-1, flp-24, nssp-82, C30H6.5, T01C1.4, ccb-2, Y64G10A.7, lgc-39, glb-24,
nlp-52, C56G2.4, bath-37, F45H10.5, arrd-16, npr-32, K10D6.4, unc-1, del-2, deg-1, klu-2, gtr-1, nlp-40, Y12A6A.1, ensh-1, C49F8.1, W10G6.6, C18A11.3, R02E12.4, cutl-17, mtcl-1, gbb-2, pho-6, str-93, dhc-4,
W05E10.5, lgc-57, K03H6.5, lron-13, F31B12.3, C26D10.6, exc-5, tiam-1, F13E6.2, cat-6, Y45G5AM.6, C01C4.3, nhr-283, T19C3.3, dmsr-6, fbxb-72, gar-1, test-1, H10D18.6, pbo-1, B0034.5, F46G11.10, C30A5.16, nlp-43, nssp-13,
gpla-1, srsx-6, nlp-91, twk-9, Y54G2A.16, AH9.6, C05G5.5, cal-8, H25P06.5, F26F2.5, acc-3, F32D8.3, rgs-2, pho-8, H04M03.12, C06E7.2, lgc-55, F35C8.9, npr-45, F35F11.3, pyr-1, jkk-1, ZC449.4, F14B6.2, npr-5,
npr-27, T19C4.5, K10C2.2, snt-2, slc-36.4, tbc-8, nlp-6, R04F11.7, arrd-15, dpf-1, F22B7.1, F26F2.1, cdh-12, lgc-31, acr-24, dpy-19, C07F11.2, nlp-8, str-94, nssp-77, R05G6.10, F07H5.7, avr-14, acp-6, arcp-1,
nssp-28, irk-1, flp-32, F26F2.3, nlp-47, sto-6, mapk-15, iglr-3, Y4C6B.4, ZK742.6, ZK1073.2, sri-2, vab-1, T20B12.12, K03A11.5, C02F5.10, lgc-40, R11F4.2, R07B1.11, rig-1, hsd-2, syd-9, C06E4.2, F16C3.1, F45E1.5,
Y47A7.2, Y37E11AL.1, dmsr-5, tag-180, unc-129, clec-89, M01H9.4, zig-8, knl-1, ZK813.4, C50C3.5, gbb-1, glt-4
